microRNA set: serotonin receptor signaling pathway (GO:0007210)
Species: Mus musculus
Database: miEAA, GO Annotations indirect mature

microRNAs (8):
- mmu-miR-188-5p
- mmu-miR-297a-5p
- mmu-miR-1903
- mmu-miR-30e-5p
- mmu-miR-758-3p
- mmu-miR-1912-3p
- mmu-miR-297c-5p
- mmu-miR-297b-5p
